adrenal gland (part 3 of 3)
Rattus norvegicus, TISSUES (Jensen lab), experiments channel; confidence from 1 to 5

Either of a pair of complex endocrine organs near the anterior medial border of the kidney consisting of a mesodermal cortex that produces glucocorticoid, mineralocorticoid, and androgenic hormones and an ectodermal medulla that produces epinephrine and norepinephrine.

Identifier: BTO:0000047
Parent terms: is a endocrine gland; is a viscus
Aspect: BrendaTissueOBO

Genes annotated directly: confidence 1, BodyMap, continued:
Tiam2, Tie1, Tifa, Tigd2, Timcc, Timm10, Timm10b, Timm21, Timm22, Timm29, Timm50, Timm8b, Timm9, Timmdc1, Timp1, Timp2, Timp4, Tinf2, Tiparp, Tiprl, Tirap, Tjap1, Tjp1, Tjp2, Tk2,
Tkfc, Tlcd1, Tlcd2, Tlcd3a, Tlcd3b, Tlcd5, Tle1, Tle2, Tle3, Tle4, Tlk2, Tln2, Tlnrd1, Tlr3, Tm2d1, Tm2d3, Tm4sf1, Tm6sf1, Tm7sf3, Tm9sf1, Tma16, Tmbim1, Tmcc1, Tmco4, Tmco6,
Tmed1, Tmed3, Tmed4, Tmed5, Tmed8, Tmem106a, Tmem11, Tmem115, Tmem117, Tmem120a, Tmem120b, Tmem126a, Tmem126b, Tmem127, Tmem128, Tmem129, Tmem131, Tmem131l, Tmem132a, Tmem134, Tmem135, Tmem140, Tmem141, Tmem143, Tmem14a-2,
Tmem150c, Tmem160, Tmem161a, Tmem161b, Tmem165, Tmem167a, Tmem17, Tmem170a, Tmem170b, Tmem175, Tmem177, Tmem179, Tmem179b, Tmem18, Tmem181, Tmem182, Tmem183a, Tmem184b, Tmem184c, Tmem185a, Tmem185b, Tmem186, Tmem19, Tmem192, Tmem203,
Tmem204, Tmem205, Tmem209, Tmem214, Tmem216, Tmem218, Tmem219, Tmem222, Tmem234, Tmem242, Tmem243, Tmem248, Tmem250, Tmem253, Tmem254, Tmem256, Tmem258b, Tmem259, Tmem260, Tmem263, Tmem268, Tmem33, Tmem35b, Tmem38a, Tmem38b,
Tmem39a, Tmem39b, Tmem41a, Tmem41b, Tmem42, Tmem43, Tmem47, Tmem53, Tmem60, Tmem62, Tmem63b, Tmem64, Tmem65, Tmem67, Tmem68, Tmem69, Tmem70, Tmem79, Tmem80, Tmem87a, Tmem87b, Tmem88, Tmem9, Tmem94, Tmem97,
Tmem9b, Tmlhe, Tmod1, Tmod2, Tmod3, Tmpo, Tmt1a, Tmtc1, Tmtc3, Tmub1, Tmub2, Tnfaip1, Tnfaip8, Tnfrsf12a, Tnfrsf19, Tnfrsf1a, Tnfrsf1b, Tnfsf12, Tnfsf13, Tnfsf13b, Tnip2, Tnk2, Tnks, Tnnc2, Tnnt3,
Tnpo3, Tnrc18, Tnrc6a, Tnrc6b, Tnrc6c, Tns2, Tns3, Tob2, Toe1, Togaram1, Tollip, Tom1, Tom1l1, Tom1l2, Tomm34, Tomm40l, Tomm70, Top1, Top1mt, Top3a, Top3b, Topbp1, Topors, Tor1a, Tor1aip2,
Tor1b, Tor2a, Tor3a, Tox4, Tp53, Tp53bp1, Tp53bp2, Tp53i11, Tp53i13, Tp53inp2, Tp53rka, Tpbg, Tpd52l1, Tpgs1, Tpk1, Tpm2, Tpmt, Tpp1, Tpp2, Tppp, Tppp3, Tprg1l, Tprkb-2, Tpst2, Tra2a,
Trabd, Tradd, Traf1, Traf2, Traf3, Traf3ip2, Traf4, Traf6, Traf7, Trak1, Trak2, Trappc10, Trappc11, Trappc12, Trappc14, Trappc2, Trappc2b, Trappc2l, Trappc4, Trappc5, Trappc6a, Trappc6b, Trappc8, Trappc9, Trdmt1,
Trem3, Trerf1, Trex1, Triap1, Trib1, Trib2, Tril, Trim11, Trim2, Trim21, Trim23, Trim24, Trim26, Trim3, Trim32, Trim33, Trim34, Trim37, Trim39, Trim41, Trim44, Trim65, Trim68, Trim8, Trio,
Trip11, Trip4, Trip6, Trit1, Trmt1, Trmt10a, Trmt10b, Trmt10c, Trmt11, Trmt1l, Trmt2a, Trmt5, Trmt6, Trmt9b, Trmu, Trnt1, Trps1, Trpt1, Trpv2, Trpv6, Trub1, Tsc1, Tsc2, Tsc22d2, Tsen15,
Tsfm, Tshz1, Tshz2, Tslig2, Tspan13, Tspan14, Tspan15, Tspan17, Tspan18, Tspan2, Tspan5, Tspan6, Tspan7, Tspan8, Tspyl1, Tspyl4, Tsr1, Tsr2, Tssc4, Tstd1, Tstd2, Ttbk2, Ttc1, Ttc12, Ttc13,
Ttc14, Ttc17, Ttc19, Ttc21b, Ttc23, Ttc27, Ttc28, Ttc32, Ttc33, Ttc38, Ttc39b, Ttc39c, Ttc4, Ttc5, Ttc7a, Ttc7b, Ttc8, Ttc9c, Ttf1, Tti1, Tti2, Ttl, Ttll12, Ttll4, Ttll5,
Ttll7, Ttpa, Ttpal, Ttr, Ttyh2, Tub, Tuba4a, Tubb2a, Tubb3, Tubb6, Tubg1, Tubgcp2, Tubgcp3, Tubgcp4, Tubgcp5, Tubgcp6, Tuft1, Tulp3, Tulp4, Tusc2, Tusc3, Tut1, Tut7, Tvp23b, Twf2,
Twnk, Txlna, Txlng, Txndc11, Txndc16, Txndc17, Txnl4b, Txnrd1, Txnrd2, Tyk2, Tymp, Tyms, Tyrobp, Tyw2, Tyw3, Tyw5, U2af1, U2af1l4, Uaca, Uap1, Uap1l1, Uba2, Uba5, Uba7, Ubac1,
Ubac2, Ubald2, Ubap1, Ubap2l, Ube2a, Ube2e1, Ube2e2, Ube2e3, Ube2g2, Ube2j1, Ube2k, Ube2o, Ube2q1, Ube2r2, Ube2u, Ube2v2, Ube3b, Ube4a, Ube4b, Ubfd1, Ubl7, Ublcp1, Ubn1, Ubn2, Ubp1,
Ubqln2, Ubqln4, Ubr7, Ubtd1, Ubtf, Ubxn2a, Ubxn6, Ubxn7, Ubxn8, Uchl1, Uchl5, Uck1, Uckl1, Ucp3, Ufl1, Ufm1, Ufsp1, Ufsp2, Ugcg, Uggt1, Uimc1, Ulk1, Ulk2, Umps, Unc13a,
Unc45a, Unc50, Unc5b, Unc5c, Unc5d, Unc93b1, Ung, Unk, Upf1, Upf2, Upf3a, Upf3b, Upp1, Uqcc4, Uqcc6, Urb1, Uri1, Urm1, Uros, Usf3, Ushbp1, Uso1, Usp1, Usp10, Usp11,
Usp12, Usp13, Usp15, Usp16, Usp18, Usp20, Usp21, Usp25, Usp27x, Usp28, Usp3, Usp30, Usp31, Usp36, Usp37, Usp38, Usp39, Usp40, Usp42, Usp45, Usp46, Usp48, Usp53, Usp54, Usp6nl,
Uspl1, Utp11, Utp14a, Utp15, Utp18, Utp20, Utp23, Utp25, Utp3, Utp4, Utp6, Uvrag, Uxs1, Vac14, Vamp2, Vamp4, Vamp5, Vangl1, Vars1, Vars2, Vash2, Vasp, Vav2, Vbp1, Vcam1,
Vcf1, Vegfb, Vegfc, Vezf1, Vezt, Vgll3, Vgll4, Vill, Vipas39, Vkorc1, Vldlr, Vma12, Vma21, Vma22, Vmac, Vopp1, Vps11, Vps13c, Vps16, Vps18, Vps26a, Vps26b, Vps26c, Vps33b, Vps35l,
Vps36, Vps37a, Vps37b, Vps39, Vps45, Vps4a, Vps50, Vps51, Vps53, Vps54, Vps72, Vps8, Vps9d1, Vrk1, Vrk3, Vsig10, Vsir, Vstm4, Vta1, Vtn, Vwa5al1, Wars1, Wars2, Wasf2, Washc3,
Wasl, Wbp2, Wbp4, Wdfy1, Wdr11, Wdr12, Wdr13, Wdr18, Wdr19, Wdr20, Wdr24, Wdr3, Wdr33, Wdr35, Wdr36, Wdr37, Wdr4, Wdr41, Wdr43, Wdr44, Wdr45, Wdr46, Wdr47, Wdr48, Wdr5,
Wdr59, Wdr6, Wdr7, Wdr70, Wdr73, Wdr74, Wdr75, Wdr76, Wdr81, Wdr83, Wdr90, Wdr91, Wdsub1, Wdtc1, Wee1, Wfdc11, Wfdc21, Wfikkn1, Wfs1, Whamm, Whrn, Wipf1, Wipi1, Wipi2, Wnt2b,
Wnt4, Wnt5a, Wrap53, Wrap73, Wrn, Wrnip1, Wsb1, Wsb2, Wtip, Wwc2, Wwc3, Wwox, Wwp1, Wwp2, Wwtr1, Xab2, Xaf1, Xpa, Xpnpep3, Xpo4, Xpo5, Xpo6, Xpo7, Xpot, Xpr1,
Xrcc1, Xrcc4, Xrcc5, Xrcc6, Xrn1, Xrn2, Xxylt1, Xylb, Xylt2, Yae1, Yaf2, Yars1, Yars2, Ybey, Ybx3, Ydjc, Yeats2, Yeats4, Yes1, Yif1a, Yipf1, Yipf2, Yipf3, Yipf5, Yju2,
Yju2b, Ykt6, Ylpm1, Yod1, Ypel2, Yrdc, Ythdc2, Ythdf1, Ythdf2, Yy1, Zbed3, Zbed4, Zbtb11, Zbtb14, Zbtb16, Zbtb17, Zbtb18, Zbtb2, Zbtb21, Zbtb22, Zbtb24, Zbtb25, Zbtb26, Zbtb34, Zbtb35,
Zbtb37, Zbtb39, Zbtb4, Zbtb40, Zbtb41, Zbtb43, Zbtb44, Zbtb46, Zbtb47, Zbtb48, Zbtb5, Zbtb6, Zbtb7a, Zbtb7b, Zbtb9, Zc2hc1a, Zc3h10, Zc3h12c, Zc3h13, Zc3h15, Zc3h18, Zc3h3, Zc3h4, Zc3h6, Zc3h7a,
Zc3h8, Zc3hc1, Zcchc14, Zcchc17, Zcchc2, Zcchc24, Zcchc3, Zcchc8, Zcrb1, Zdbf2, Zdhhc1, Zdhhc13, Zdhhc16, Zdhhc17, Zdhhc2, Zdhhc21, Zdhhc24, Zdhhc3, Zdhhc5, Zdhhc6, Zdhhc7, Zeb1, Zer1, Zfand1, Zfand2a,
Zfand2b, Zfand4, Zfat, Zfhx3, Zfp1, Zfp105, Zfp111, Zfp113, Zfp12, Zfp120, Zfp128, Zfp133, Zfp142, Zfp146, Zfp148, Zfp157, Zfp169, Zfp18, Zfp180, Zfp182, Zfp189, Zfp2, Zfp212, Zfp213, Zfp217,
Zfp219, Zfp236, Zfp24, Zfp251, Zfp26, Zfp260, Zfp263, Zfp267, Zfp273l-ps1, Zfp276, Zfp277, Zfp280c, Zfp282, Zfp292, Zfp300, Zfp317, Zfp318, Zfp322a, Zfp326, Zfp329, Zfp330, Zfp335, Zfp35, Zfp354a, Zfp36l2,
Zfp37, Zfp384, Zfp386, Zfp394, Zfp395, Zfp397, Zfp398, Zfp40, Zfp407, Zfp410, Zfp414, Zfp418, Zfp420, Zfp422, Zfp423, Zfp426, Zfp444, Zfp451, Zfp455l1, Zfp46, Zfp462, Zfp472, Zfp483, Zfp496, Zfp507,
Zfp511, Zfp512, Zfp512b, Zfp513, Zfp516, Zfp518a, Zfp51l1, Zfp52, Zfp523, Zfp526, Zfp532, Zfp563, Zfp566, Zfp597, Zfp598, Zfp605, Zfp606, Zfp609, Zfp61, Zfp617, Zfp618, Zfp623, Zfp629, Zfp637, Zfp639,
Zfp641, Zfp644, Zfp652, Zfp654, Zfp664, Zfp672, Zfp68, Zfp687, Zfp691, Zfp692, Zfp708, Zfp709, Zfp710, Zfp715, Zfp717, Zfp719, Zfp729, Zfp746, Zfp748, Zfp77, Zfp770, Zfp771, Zfp775, Zfp777, Zfp78,
Zfp780b-ps1, Zfp787, Zfp799, Zfp800, Zfp839, Zfp846, Zfp868, Zfp869, Zfp870, Zfp872, Zfp873, Zfp874b, Zfp950, Zfp952, Zfp955a, Zfp964, Zfpl1, Zfr2, Zfta, Zftraf1, Zfx, Zfyve1, Zfyve16, Zfyve19, Zfyve21,
Zfyve27, Zfyve9, Zgpat, Zhx1, Zhx2, Zhx3, Zkscan1, Zmat1, Zmat2, Zmat3, Zmat5, Zmiz1, Zmym1, Zmym3, Zmym4, Zmym6, Zmynd8, Znf431l4, Znf442-2, Znf48, Znf740, Znf768, Znf846, Znfx1, Zng1a,
Znhit1, Znhit2, Znhit3, Znhit6, Znrd1as1, Znrd2, Znrf1, Znrf2, Zpr1, Zranb3, Zrsr2-ps1, Zscan21, Zscan29, Zswim4, Zswim6, Zswim7, Zup1, Zxdc, Zyx, Zzef1, Zzz3

Genes annotated directly: confidence 4, BodyMap (6):
AY172581.24, mt-Co3, AY172581.9, mt-Co1, mt-Co2, AY172581.19

Genes annotated directly: confidence 0, BodyMap (2852):
Wdr53, Ttyh1, Vom2r9, Fzd9, Slc25a34, Spata1, Acsbg1, P2ry4, Ptprn2, Ccdc61, Pde9a, Mesp2, Lhfpl2, Fmo6, Polr1g, Pglyrp1, Zfp521, Fgb, Fbln2, Ppm1h, Pole, Mb21d2, Smad9, Abo, Il20ra,
Rbpjl, Rimbp2, Irak1bp1, Pcdhgb4, Cdc7, Unc119, Epha4, Fam124a, Jazf1, Dlgap3, Glis2, Erc2, Ticam2, Camta1, Rbm48, Cd180, Layn, Schip1, Vxn, Syn1, Fibin, Rn50_1_1362.2, Ccne1, Aox2, Camk4,
Pah, Ptrh1, Proca1, D3ZN57_RAT, Maml2, Doc2g, Rprml, Rassf4, Cks2, Zfp658, Cplx3, Pik3c2b, Septin1, Ryr3, Lrig3, Adgb, Rgs9, Exoc7, Cenpo, Rps12l1, Rftn2, Tpd52l3, Trank1, Acvr2b, Jph2,
Cntnap1, Csrnp3, Mapk8ip2, Igdcc3, Prdm10, Ephb2, Spmip1, Nova2, Chst11, Foxp3, Zmiz2, Zfp467, Nlgn2, Slc2a12, Rab11fip4, Fam110a, Ptges, Ankrd16, Frey1, Zbtb7c, Tcea3, Trim15, Tmem51, Wee2, Obi1,
Mfng, Cep135, Rcc1, Slc38a9, Dlgap1, Unc13b, Lair1, Rexo5, Dnmbp, Evc, Nkain4, Rap1gap2, Scn8a, Cpa3, Rfx3, Kap, Ube2q2l, Kiaa1549, Arhgef33, Lrrc14b, Cited4, F1M861_RAT, Fgf12, Slc46a3, C4a,
Rps10l1-2, Zfp64, Slc26a8, Cachd1, Mmrn1, Oxsm, Lctl, Lrrc20, Amot, Rit2, Cabyr, Ms4a4c, Syt4, Msh5, Dppa3, Tshr, Zfp7, Prag1, Cdhr5, Fam228b, Dbn1, Tbxa2r, C12h12orf76, Mmp17, Tgm1,
Naf1, Szt2, Col25a1, M0R7P6_RAT, Paqr3, Zfp791, Spata6l, Mybph, LOC102547954, Fbxl21, Dorip1, Tamalin, Faslg, Dennd6b, Slc40a1, Ifitm5, Ankmy1, Plekhg1, Maob, Lims2, Ctsw, Ncf4, D4A422_RAT, Poli, Abitram,
Rgmb, Tpsg1, Adgrl3, Taf1c, Mcm8, Cbarp, Pcdhgb5, Scd3, Pcdhgb8, Pcdhgb7, Trim69, Bpifc, Tmem26, Crocc, Lrp12, Cma1, Smoc2, Tube1, Sack1f, Ccdc120, Cps1, Kcne4, Tmc8, Rem1, Ankrd54,
Abcg2, Mab21l1, Hpd, Apom, Perm1, Prr15, Cst7, Slc15a2, Kics2, Bean1, Lrrc34, Lama3, Ltc4s, C2h5orf34, Hebp1, Cxcl9, Hps4, Grin3b, Slc37a1, Mip, Ciita, Cenpf, Wiz, Gspt2, Grem2,
Atl1, Ssc4d, Rccd1, P2ry6, Sema4c, Cox4i2, Slc6a15, Magee1, Pgap3, Tle6, Ybx2, Arhgap39, St8sia1, Coxfa4l3, Map3k8, Tnfrsf11b, Gpr160, Tab3, Orai2, Fgd3, Sgcd, Prkd2, C5h1orf159, Hook2, Sema4d,
Ppp2r2b, Zfp84, Chn1, Ptpn22, Zcchc10, Adora2a, Tspan33, Dner, Adgrg6, F1LWP8_RAT, Elovl4, Fetub, Traf3ip3, Kcnd3, Tifab, Kcnj11, Prickle2, Pla2r1, Gpr137, Tbc1d12, Fchsd1, Siah2, Pygm, Rflna, Fscn2,
Myl3, Ccdc136, Gimap7, Hgd, Ptprr, Syt14, Tbx2, Eid2, Sh3tc2, Ppp2r3b, Ca14, Klhl23, Nfkbiz, Spata46, Pm20d1, Stac, Tesk2, RGD1306474, Lcmt2, Lat, Spata33, Lat2, Nhp2, Pdha1l1, Armc7,
Grap2, Kbtbd11, C4h12orf60, Atxn7l2, Iglc1, Smo, Foxred2, Prx, Zscan20, Bicc1, F1M0T2_RAT, Samd4a, C3h15orf62, Tmem220, Fam110d, Micall2, Tspoap1, Procr, Uvssa, Vwf, Rn50_13_0822.1, Fam81b, Mnd1, C20h6orf136, Myh6,
Tipin, Marchf1, Arg1, Gimap8, Slc35e4, Dact2, Actr5, F1M265_RAT, Gria1, Mob3c, Klhl4, Ddo, Apoh, Gsdme, Eef1a2, Eif5a2, Trim13, Sbsn, Prss35, Arhgef15, Esrp2, Serpina6, Blm, Slc19a1, Miip,
Kctd17, Hoxb8, Adcy7, Nop2, Fam171a2, Abcb11, Ogfod2, Pstpip2, Amer1, Naaladl1, Meox2, Spata25, Rap1gap, Ctrl, Ago4, Camkmt, Smim22, Fhdc1, Itprip, Birc3, Nr1h4, Bex2, M0RDZ7_RAT, Dnajb5, Rpl26-ps13,
Inhca, Dux4, Map3k6, Emid1, Cntf, Abcc8, Ubash3b, Ace, Lrrn4cl, Lepr, Apoc1, Med16, Stxbp6, Scara5, Pik3r6, Pde4b, Mad2l1bp, Pgap4, Cd274, M0R9Y9_RAT, Tpst1, F1LTG5_RAT, Il2rb, Scn9a, Chrna5,
Ankrd13b, Mall, 4933403O08Rik, Fam174b, Xrcc2, Cpeb1, Slc16a14, Mitf, Itgal, Brca1, Epb41l4a, Slc35d3, Coro2b, Slc61a1, Hnrnpc, Tmem231, Pak3, Cd200r1, Epb41l3, Nagpa, Cnksr2, Scn3a, Klf5, Kcnj12, Pgbd5,
Slc7a5, Phka2, Cdk5r1, Gins4, Sec22c, Tmcc2, Cbln2, Miox, LOC102555635, Myh1, Hsd17b6, Eno4, Wasf1, Slco1b2, Tnfaip8l3, Rn50_X_0635.2, Dusp18, Fbxl15, Mnmip1, Trim14, Calhm2, Erbb4, Grm2, Tbxas1, Emc9,
Gpr65, Fmnl1, Ankrd13d, Osbpl7, Ccdc163, Bend3, Cilp, Serhl2, Alkbh2, D3ZX87_RAT, Znf865, Abcb9, Trpc6, Pcdh18, Hdac11, B3gnt8, Coro7-2, Cd160, Agap2, Robo4, Fgf11, C10h16orf90, Arpp21, Fam78a, Fbxl2,
Penk, Pop1, Homez, Sfrp5, Nrip2, Phyhipl, Prkca, Fam184a, Sgtb, Lsm6, Cela2a, Tmem130, Acsl6, Gfpt2, Kbtbd8, Zfhx4, Triqk, Dscam, Idi2-ps1, Fam241a, Ager, Aqp11, Slc46a1, Ptgs1, M0R7J0_RAT,
D3ZV29_RAT, Il12rb1, Gli4, Jmjd4, RT1-CE3, Zap70, S100a8, Pianp, Pmepa1, M0R9R6_RAT, Sorcs2, Xk, Clvs2, Fam194c, Harbi1, Gpr17, Ccdc122, Gas2l3, Rasa4, Zfp949, Slc10a1, D3ZWL0_RAT, Adam8, Cbfa2t3, Samd11,
Pth1r, Cep97, LOC100363112, Ca13, Da2-19, Angel1, C5h8orf88, Elapor2, Lcn12, M0R5F0_RAT, F2rl3, Rgs18, Pcdhga9, Dnajb7, F1LZG0_RAT, Disc1, Cspg4b, Reep1, Nim1k, Ryr2, Ifnk, Fancb, Ercc4, Ubiad1, Nckipsd,
Prr5, Bcl2l11, Cox6a2, Ap5b1, Arhgef4, Slc16a11, Fndc1, LOC499573, Mthfr, Stc1, Plekhg3, Cbx2, Kcne2, Zfp560, Orc1, Susd3, Crtac1, LOC100363289, Cibar2, Fbxo10, Eya2, Cpxm2, Zbtb12, Ripor3, Kcne3,
Sez6l2, Pcgf6, Ccn2, Gnrhr, Kif18a, Ffar4, Gli3, Srgap1, Cfap53, Prkcz, Ms4a6a, Lrrc28, Nsmf, F1M8T5_RAT, Unc80, Ptafr, Cd84, Arhgap6, Calhm5, Exd1, Arv1, Cpz, Ntrk1, Col27a1, Plaur,
Dvl3, Zfp53, Airim, Gpr158, Bora, D4ABQ2_RAT, Dusp5, Mtmr7, Setd1b, Rnase4, LOC102555453, Tnni3, Zswim3, Tipinl1, Hspa12a, Sult2a1, Prrg2, Dcdc2b, Atoh8, Polr2i, Rhoh, Or51e1, Arid3b, L3hypdh, Sdf2l1,
F1M172_RAT, Ccdc57, Krt222, Evl, Fam187b, Zfp703, M0R581_RAT, Sv2a, Tnfrsf21, Ccdc138, F1M053_RAT, Tgfb1i1, Spon2, Abca8, Hfe, Srd5a3, Chrdl1, Pex12, Thbs2, Ptrhd1, Aldh1a1, Rgma, Rad54l, Extl1, Maff,
Rin3, Fgf1, Sec14l2, Cdc20, Sult4a1, B3galt2, Mamdc2, Pld6, Ptpro, Nipal1, Slc10a5, Ece2, Cercam, Tnik, Gpr31, Ust, Lrrc19, Lrrc71, Arhgap25, Zfp536, Mbd6, Rsph9, Dtnb, Pnpla4, C19h16orf46,
Adamts6, Ccm2l, Nrxn1, Wnk3, Atp8b1, Cyren, Gsto2, Drc3, Zfp385d, Zbtb3, Adra1d, St8sia5, Cideb, Dlgap5, Rab7b, Grik2, Klhl36, Ccrl2, D3Z942_RAT, Trim17, Zfp696, C5ar2, Rab3il1, Gpr21, Nmrk2,
Usp35, Marchf3, Kif26a, Mat1a, Flrt1, Zfp819, LOC100909797, Clec4a, Ttc9, Ccdc134, Arl10, Gap43, Fanci, Slc29a4, Ttll11, Cyp4f17, Tmem255b, Castor2, Ecscr, Scn4b, Slc7a7, Cchcr1, Matk, Tsku, Trpv1,
Slc51a, Apoa2, Sec31b, Skida1, Rfx2, Fbln1, B4galt4, Snx24, Rph3a, B4galt2, Prcd, Hyi, Slc6a17, Loxl4, Qprt, Dgki, Pram1, Znf442, Naif1, Aspn, Gon7, Gpm6b, Spice1, Ror1, D4AE02_RAT,
Lbp, Cbs, Cep162, Arhgap22, Kcnj9, Dnhd1, Scn2b, Lrrc1, Bnc2, Neil2, Kcnk2, Hivep3, Caprin2, Ttll3, Nat8f3, Slc13a5, Sdk2, Slc66a1, Apln, Tpcn2, Neu1, Celf4, Rhbdf1, Chaf1b, Cntfr,
Sf3a2, Slc24a2, Aatk, Ntn4, Ptpn13, Ccne2, Ddit4l, Adcyap1r1, Tnfaip8l1, Pcsk6, Tm7sf2, Rsph3, Mtbp, Panx1, Atf3, Rpl10l, S100g, Wdr25, St18, Dok3, Sgsh, Slc16a9, Piwil1, Sp2, Hoxb5,
Dgkk, Anks6, Pon1, Smim17, Twist2, Hvcn1, Zfp956, Knop1, Hsh2d, Bspry, Oas1a, Emilin3, Fgf22, Tcp11l1, Vwa5a, Egr1, Lig1, Akr7a3, Slc2a6, Ms4a6c, Gpr176, Tlr4, Tert, Itgae, Plekhn1,
Siglecf, Nsun7, Rasgrp1, Slpi, Smpd5, Ahnak2, Tmem229b, Pdgfrl, Rnf24, Lrrc25, Col6a6, Hcn2, Bbs10, Zfp449, Poc5, Mkx, Tmem91, Aspg, Cytl1, Gemin7, Unc13d, Mgat3, Ces2g, Vrk2, Ebi3,
Milr1, Hsf4, Wwc1, Fhod3, Zfp9-2, Gml, Cyp2d4, Llph, Myh9-2, Fignl1, Rhbdf2, Eln, Tnni2, M0RCX1_RAT, Wif1, Armcx1, Zfp57, Fst, Oscp1, Dolpp1, Chrm3, Cfap69, Nr4a2, Hcar2, Tlcd4,
Ngfr, Pou6f1, St6galnac2, Wdr89, Poc1a, Ctse, Bcan, Tnr, Slc22a23, Irag1, Rad18, Srpx2, Igsf7, Dlg3, Fmo4, Rab27b, Syt17, Ankrd53, Dock3, Tmem178b, Cnih2, Bbs1, Phospho1, Cln8, Cd37,
Akap6, Cyp2c7, Kdm2b, Nxt2, Zbtb42, Hipk4, Timeless, Gpr183, Klf8, Tgfb2, Mafb, Tnfaip6, Polm, Itga8, Clcn6, Zfp707, Rbm12b, Rps24l7, Tmem108, Arhgap27, Dnase1l2, Msantd3, Eef1akmt4, Cdh9, Atp8b4,
Nkd2, Mfap5, Naaa, Prob1, Arhgap11a, Gal3st4, Nefl, Zfp688, Gca, Rbmx2, Sucnr1, Klrg2, Enho, Chn2, Myoc, Cry1, Fam180a, Rlig1, M0RD43_RAT, Lrrc39, Ccdc181, Cacna2d2, Ambp, D3ZQW0_RAT, B3gnt7,
Zdhhc14, Lrrc32, Myl4, F1M034_RAT, Cfap70, Dusp2, Cyb5d2, Tmc5, Spag8, Trmt13, Sh3gl2, Zcchc4, LOC100362040, Xrcc3, Cfb, Synpo2, Trim16, Csrnp2, Flrt3, Arid5a, Zfp830, Afg2b, Lypd6b, Plpp7, Mal2,
Pgcka1, Rab15, Kcnab3, Cdc25b, Avil, Cpa2, Rec114, Slco2a1, D3ZJH5_RAT, Rabl2, Kif7, Dennd2a, Larp6, SH_RAT, Pde1b, Lyl1, Prickle3, Map3k14, Pofut3, Nat2, Tnfaip2, Foxc1, Sinhcaf, Gimap5, Nobox,
Evc2, Emp2, Tubb2b, Cyp2c23, Cd33, Mical1, Npr2, Siglec1, Chchd4l1, Rnasel, Fes, Bmp5, Sash3, Apba1, Mark1, Nxpe3, Mad2l1, Plek, Cd83, Siral2, Lrrc31, LOC100911902, Zfp9, ENSRNOP00000051312, Mettl8,
Pcdhgb6, Bahcc1, Pdzd9, Cacnb4, Plekha4, Znf750, Ramp2, Ikzf4, Nudt16l1, Hlx, Suv39h2, Exosc6, Drc4, Notch3, LOC498308, Dear, Slc4a8, Pspn, Efna1, Il17rb, Zmynd10, Trim47, Pirt, Fancc, Negr1,
Plag1, Fndc3c1, Bst1, Tas1r3, Uhrf1, Luzp2, Nmnat2, Tmem138, Traf5, Iqce, D3ZMS7_RAT, Oacyl, Plet1, Aph1b, Haus1, LOC108349258, Scara3, Brd2, Zfp865, Il1a, Phkg1, Cmtm8, Synpo, Man1c1, Ulk3,
Nos3, Zfpm1, D4A3A5_RAT, Lcat, Zfp593, Galnt17, Peli3, Mettl21a, Fbxo16, Mcph1, Reep6, Gltpd2, Has1, Ccdc157, Tgm4, Skap1, Tgfb1, Acss1, Tmem198, Itga3, Nphp3, Zfp455, Tagap, Prf1, Phldb2,
Sema3f, Col11a1, Chrne, Gmnn, Shld1, Sema3g, 2010315B03Rikl, Kctd13, D4ABY7_RAT, Gfod1, Sobp, Lck, Bex1, Zfp385c, Slc7a4, Cfap157, Slc2a5, LOC691918-2, Mybl1, Dio2, Sack1h, Rn50_X_0711.1, Gnb1l, Degs1l2, Rps6ka6,
Csgalnact1, Eda2r, Ttc21a, Slc16a13, Zcchc12, Themis2, Lst1, Kynu, Gpr87, Gpsm3, Fam171b, Entpd7, Vnn3, Usb1, Wdr27, Pmaip1, Ablim2, Myadml2, Angptl3, Cxcl12, Tspyl5, Fam107a, Irf5, S100a9, Rtl6,
Cd8a, Ces1c, Rinl, LOC100363193, Eaf2, F1LZY4_RAT, Dnajc27, Cd300e, Neurl2, Espnl, Emilin1, Intu, Rad51c, Ncs1, M0RA85_RAT, Lekr1, Gins1, Pawr, Tmem100, Rlim, Peg12, Sspn, Unc79, Nav1, Dgkb,
Zfp280b, Edaradd, Sox18, Shank2, Rtn4rl1, Ranbp17, Dtx1, Syn3, Nkg7, Proser3, D4A242_RAT, Tmem116, ENSRNOP00000056277, Igsf3, D3ZHE6_RAT, Lrrc8c, Serpinb6b, Slc7a15, Ntng2, Chp2, Orc6, Ccr1, Slx4ip, Rmp64, Ptk7,
Tmem158, Afap1l2, Kazn, Tmigd1, Chrnb1, Pcsk2, Vasn, Lipg, Fas, Lrrk2, Tcaf2, D4A8X2_RAT, Slc25a27, Mrm2, Higd1c, Evi5l, Cd55, Tmem267, Bdh2, Gpsm2, Vwa1, Gcnt1, Mvb12b, Hmgcll1, Galnt6,
Rims3, Clic3, Col8a1, Borcs5, Alg13, Zfp827, C1qtnf9, Ackr4, Bub1, LOC100362981, Med26, Vwa5a-2, Fign, Ttc39a, Msln, C5ar1, Slc25a45, Rn50_X_0691.2, Atp6v1c2, Rnf122, C1qtnf12, Ap3b2, Pcdh9, C10h17orf100, Tiam1,
Spink4, Stk36, Ccer2, Inpp5j, Lipt2, Atrip, Kiaa1107, Zfp764l1, Armcx6, Il4i1, Myt1, Ccdc77, Adgrb2, Nfatc1, Fgg, Zbtb8a, Exog, Cd46, Tcf15, LOC317588, Zfp780b, Csf2ra, Fgfr3, Fam161b, Agxt2,
Inca1, Hey2, Fmod, Dennd2c, Abat, Lrrc4, Cplane1, Mettl4, Fgfbp3, Stox1, Cetn4, Tenm2, F1LSY9_RAT, Slc27a2, Efna5, Tnnt2, Carns1, Pcyt1b, Phykpl, Tfap4, Lrp3, Acap1, Fam227a, Abra, Ncapg,
Proser1, Kif3c, Pla2g2d, Itih4, Slc7a14, Neb, Cytip, Cxcr6, Gpr34, Rnf43, LOC103695172, Psma8, Il2rg, Map3k7cl, Abhd18, Tmem198b, D3ZXG4_RAT, Lzts3, Crkl, Plce1, Rassf6, Mr1, Them7, Btnl9, Nrarp,
Fgr, Ralgds, Slain1, Stx1b, Il16, F1LYJ1_RAT, Micall1, Cfap300, Zpbp2, Slc67a2, Fblim1, Cdkn3, Sh2d4b, Cpb1, Boc, Tuba8, Ifit1bl, rCG_63658, Chit1, Pola2, Ccdc112, Kcnq1, Fbxl18, Sel1l3, Actn3,
Zfp385a, Lonrf3, Slc9a5, P2ry1, Sirpb3, Pfn2, Enpp3, Gjc1, Rspo3, C1h10orf143, F1LR97_RAT, Nlgn3, C3, Gnb3, Dtx2, Ucma, Ttn, Kcnq3, Plekha7, Nufip2-ps1, Samsn1, Zfp628, Hoxd9, M0R4I5_RAT, Itih3,
Fer1l5, Gzma, ENSRNOP00000066610, B3galt4, Tp53rkb, Cyp4f6, Mettl27, Pomp, Lrrc24, E2f3, RT1-M4, Cdkl1, Tbc1d10c, Eml6, Pik3r5, Cenph, Zfp764, Foxp4, Zfp458, Tmem61, Nradd, Hoxd3, Cdc42bpg, Tedc1, Cenpu,
Fxyd3, Sh2b2, Rrm2l1, Fhip1a, Fgd2, Tcf7, Rps6kl1, Dnai7, Plagl2, Igsf9b, Tspan4, D3ZMI1_RAT, Ccdc158, Ift56, Tssk3, Lmln, Apoc3, Ssh1, Trim62, Klhl6, LOC100912416, Itgax, Zfp39, Golga7b, Tcf21,
Casq2, Slit2, Cep131, Jchain, Vmo1, Coil, Hrg, Pilrb1l1, C15h14orf93, Tgif2, Ube2d1, Prc1, Terf2, Eya1, M0R5Y8_RAT, M0R8M4_RAT, Rap2b, Rp2, Muc4, Fbxl17l1, Crmp1, Syt12, Stpg1, Fbxo41, Nusap1,
Iqck, Angptl7, Fhl5, Itgb3bp, Nemp1, F1LXA1_RAT, Zfp41, Dynlt4, Tmem35a, Fbxl22, Rarg, Il31ra, Nphp4, Atp6v1g2, E2f1, Vsig10l, Cyb5rl, Syk, LOC502176, Il12rb2, Kctd4, Plcxd3, Mmp23, Phox2a, Mrpl30,
Fam117a, Hykk, Ttc16, Specc1, Pwwp3b, Chrnb4, Spdl1, Myoz1, Tnnc1, Brsk1, Egfl8, Osbpl10, Vav1, Pim2, Xkr8, Cklf, Zfp346, Odad3, Zfp653, Rad54l2, Enox2, Myc, Hr, Frat2, Cage1,
Rorb, Prss36, Spef1, Pgm5, Ypel1, Hnrnph3, Colgalt2, Arhgap15, Fat3, Pvr, Naip6, Igh-6, Cdkl2, Apoc2, Dsn1, Spata2L, Myh7b, Sack1b, Tdp1, Dnph1, Pzp2, Kcnrg, Mllt11, Sgo1, H2ac1,
Frem1, Tbc1d16, Tmeff1, Oas2, Ubtd2, Mcmdc2, Slc10a6, Hoxa5, D3ZDM8_RAT, Septin5, Rbm38, Galnt15, Hpdl, Pcdhga5, Rn50_20_0464.2, Tnfaip3, Jag2, Ckap2, Hsd17b7, Nup210, Bcorl1, Kl, Cpeb3, Shkbp1, Rhod,
Ptprcap, Timd2, Atp1a4, Il10ra, Ksr2, Nova1, Kcnj13, Zscan25, Prss53, D3ZD02_RAT, Smpd3, Pals2, Amigo2, Tmem81, Pdlim7, Apbb1ip, Fgf14, Ccdc85a, Slfnl1, Cyp4f4, Nfam1, Porcn, Fbxo5, Rab40b, Tmem107,
Kiaa0825, Psd4, Palm, Kctd11, Spata6, Ttll1, Kif5c, Map1a, Phf8l, Wscd1, Cx3cr1, Fnbp1l, Podxl2, Lrrn2, Hdac9, Tmsb15b2, Gpr82, F1M1J6_RAT, Zbtb45, Cfap100, Col4a3, Slamf9, Ripor2, Tro, Acrbp,
Prrg4, Mixl1, Fn3k, Arl11, Acsm3, Adamtsl5, Map9, Qtrt1, Scube1, St8sia4, Pdpn, Rgs17, Wdr5b, Erbb3, Tlr5, Tex15, Polr1e, Cmtm7, Carmil3, Fbxo2, Ubxn11, Lgi3, Erf, Vsig4, Gja4,
C5h1orf216, Tnfrsf14, Drc12, Ccdc34, Zfp358, Pllp, Stxbp1, Zscan2, Arhgap45, RT1-M6-2, Zswim5, D3ZNA3_RAT, Glt8d2, Zfp3, Pcdhga7, Fbxl8, Ehf, Fam161a, Agbl5, Lrrc61, Zc3h12d, M0R6A8_RAT, Krt8, Sh3yl1, Wipf2,
Gramd2b, Pxdc1, Diras2, Map3k13, Epha1, Arhgap20, Lrrn4, Zfp821, Tsen54, Il12a, Rgs7bp, Ssmem1, Gpr22, Ap5s1, D3ZQ96_RAT, Cnr2, Eif5b-2, Invs, Slc14a1, Fbp2, Crybg1, Ak6, Chrna3, D3Z874_RAT, Il21r,
Zfp667, Aldh1l2, Zfp709l1, Mpg, Urb2, Nlrc4, Gpr157, Klhdc1, Sox12, Lcp2, Trim7, C8h19orf38, Hcn3, Anpep, Slc26a10, Ccdc30, Mill1, Sult1d1, Prom1, C13h2orf76, Fut4, Cxadr, Trim45, Gatm, D3Z9B3_RAT,
Cldn20, F1M024_RAT, Lrrc51, Gcm2, Paqr8, Vash1, Setl2, Hsd3b2, Tal1, Bsn, Ddx25, Rn50_10_0699.2, Caskin1, Mroh8, Slc25a2, Slc15a3, Castor1, Glyat, Bmp6, Fam229b, Mapk11, Abcc10, Cep295nl, Slc1a4, Sipa1l3,
Dzip1l, Tmc7, Tk1, P2rx7, Mphosph8, Purg, Fadd, Slc39a5, Ifgga2l2, Rpl23al4, Rac3, Ccl11, Pcdhga8, Spred2, Def6, Mfsd4b, Ubxn2b, Rxfp1, Cplane2, Ccdc28b, Pacrgl, Gdap1, Nemp2, Slc22a18, Tsr3,
Spi1, Mapre3, LOC302192-3, Nin, Nphs2, Egfr, Ugt1a1, Mthfsd, Sgsm1, Dok2, Nsun4, Rnd2, Ifitm10, Ccdc106, F2, Zfp366, Mlf1, Nr2f1, Cnnm2, Ikzf1, Itgad, Prrt1, Sult5a1, Spats2l, Irag2,
M0R4Y7_RAT, Adcy2, Nudt1, Map10, Aff3, Cpne7, Rab36, Adtrp, Serpinb1a, Zbtb49, A0A096MKG0_RAT, F1M2Q3_RAT, Nr1i3, Prdm9, Dnai4, RT1-DOa, Armc6, Cdh19, Mn1, Hk3, Fmn1, Pdcl2, Six1, Zmynd19, Inka2,
Prss48, Slc35g3, Mab21l2, Acot8, Ncapg2, Letm2, Bend5, Trib3, Smim5, Zfp362, Prp2l1, Hck, Samd5, Plekhh2, Nhlrc1, Myrip, Scarf2, Racgap1, Gpat2, Klhl32, Pln, Zfpm2, Cyb5r2, Accs, Pcbp3,
Cntrob, Grap, Actr3b, Ch25h, Gapdhs, Ahsp, Mbd4, H1f10, Rn50_13_0849.2, D3ZD15_RAT, Pde4a, Wfdc1, Map4k1, Prlhr, Haspin, H3c1, Gprc5c, Akr1c12, Necab2, Ikzf5, Dnase1, Klf12, Myl2, Zscan22, Pcyox1l,
Zfp382, Hs3st1, Tulp2, Snca, Plac9, Cabp4, Prmt6, Hoxc6, Klhl25, Cenpl, Sync, Drc8, Kctd21, Rassf2, Fbxl16, Eva1a, Ankrd24, Gchfr, Naa40, Rwdd2a, Ceacam9, Ahr, Eid2b, Chrna1, Npy1r,
Entrep3, F1LPU0_RAT, D4ADN7_RAT, Zfp239, E2f2, Tmem207, Gpr88, ENSRNOP00000067503, Bin2, C2h4orf46, Tm6sf2, Pvalb, Atxn7l1, Cdnf, Itgb8, Nos1, Tmem71, Q6QI52_RAT, Q6TXE5_RAT, Dync2i2, Mfsd6, Mob3b, Serpina3c, Pfkfb4, Stox2,
Nudt15, Noct, Cldn15, Arhgap9, Aloxe3, Rsph14, Slc38a12, Gpx7, Aldh8a1, Rbm12, Adam22, Kirrel3, Rab22a, Lrrc4b, Lrrc75b, Msantd5, Slc2a9, Shc3, Nek3, Kcnn3, Havcr1, Vstm2l, LOC498231, Fancf, Cyfip2,
Rapsn, Nav2, Wdhd1, Golm1, D3ZS15_RAT, Il15ra, Adam4, Ca11, Rps19l4, Napepld, Abca7, Testin, Adra1a, Ly86, Sv2c, Mgat4e, Gpm6a, Mctp1, Irak4, Chrnb2, Gata3, Rnf225, Fhl3, Acp3, Zc3h12a,
Mapk10, Cracd, Tnfrsf26, Prkar1b, Icoslg, Csf2rb, Hhat, Atp1b2, Pom121, Rsl1d1, Dpep2, M0RD73_RAT, Pgf, Asb1, Cep76, Smg8, Mcm3, Spmip8, Nckap5, Sec16b, Faap24, Them4, Gpc6, Tspy26, Ifit1,
Tpx2, Fga, Cdh13, Asap3, Ccdc175, Atat1, Gpr162, Zfp879, Trmo, Maneal, Apcs, Mecom, Akna, Pus7l, Insyn1, Ankrd35, Wfdc2, Tex30, Tigd5, Lypd6, Dhfr, Slc5a5, Itgb1bp2, Rgs14, Ctu1,
Syndig1, B3galt1, Cdk1, Atp2a3, Gcnt7, Dscc1, Olfm2, Pheta1, Smco1, Adrb1, Enpp1, Syt1, Dtna, Tmem269, Pclaf, Smim18, Tmtc2, Riiad1, Lrcol1, Efs, Snurf-ps2, Sox17, Sirt4, A0A0G2JZE1_RAT, Rab26,
Ppp1r1a, F1M6C2_RAT, Ppl, Veph1, Rbfox1, Gpr151, Cyp2j10, Slc24a4, Il34, LOC100910497, Zfp14, Hpgds, Ttll9, Cdh24, Rftn1, Dcxr, Helq, Lins1, Vav3, Llgl2, Ccdc88c, Suv39h1, Rpusd2, Ralgps1, Tead3,
Cpm, M0R7M3_RAT, Esrrg, Rnf144a, rCG_63365, Stk32a, RT1-CE15, Trim31, Gdf15, Slc17a5, Dmtn, Gga2, Cfap126, Tmem8b, Phactr1, Dbndd1, Tm4sf19, Zgrf1, Zfp136, Fam32al1, Gngt2, Taok3, Camkk2, Gdf1, Atp1b4,
Vegfd, Setbp1, Otud1, Hdac6, Olfm1, Pilrb1l3, Vps37c, Adam19, Cnnm1, Faxc, Mthfd1l, Il9r, Pih1d2, Abtb2, Ache, Cyp2r1, Lmnb2, Disp1, Ccdc15, C19h19orf67, Pgap6, Bcl9, Rgs1, Stxbp5l, Zdhhc15,
Psd, Dok4, Chst12, Apcdd1l, H2bc1, Il1rn, Cd3d, D4A883_RAT, Agbl3, Alkbh6, Nlrc3, Tbc1d7, Zfp112, Mamstr, Mzf1, Dpf3, Dok6, Lrp1b, Zfp287, Pard6b, Apoa1, Mast4-2, Gcnt2, Ppidl1, Mboat1,
Tfap2b, Ckap4, Gal, Dchs1, Sgip1, Oas1b, Cnpy1, Spock3, Mtfp1, Irf6, Ppfibp2, H1f1, Eda, Tmem52, Slc35d2, Wnt11, Wnt5b, Gzmk, Rasgrp2, Pigo, Zfp438, Matn2, Zfp324, Usp49, Alkbh4,
Fcgr2b, Zfp518b, F7F730_RAT, Sulf1, Tas1r1, Cldn22, Ulk4, Slc29a3, Nckap1l, Morn4, Frmd4a, Plekhg6, C1qtnf5, Ggt7, Rpusd1, Tacc3, Icam1, Cyp4a8, Fstl5, Sox7, Itm2a, Dctd, Saal1, Cpa4, P4htm,
Engase, Tll1, Clcn4, Tcf23, Gpr19, D4A6V3_RAT, Arfgef3, Chst1, Ms4a4a, Ubald1, Celf3, Prelid3a, Iqcc, Sidt1, Zfhx2, Rpl19l4, Emilin2, Prrx1, Ston2, Pla2g4a, Smad6, Mrap2, Cspg5, Apob, Smpx,
Hmga1, Gtf2h4, Ksr1, Ldlrad2, Clec5a, Tnfrsf4, Nmu, Coro2a, Slc38a7, Cebpd, Il20rb, Ppard, Doc2a, Tmem252, Pld1, Wdr31, Zfp319, Vom2r52l1, Trpm2, Cth, Wdcp, Cxcl17, Il17re, Sh3rf1, Pcsk4,
Gspt1, Ubox5, Six4, Calr4, Stambpl1, Grik5, Mpv17l, Rpp21, Gpr18, Ccr10, Cd247, Fam114a1, Zkscan7, Cxcr2, Sphk1, Vom2r44, Tmem255a, Kalrn, Fos, Ly9, Chrna4, Pgap1, Avpr1a, Cdin1, Il17d,
Brca2, Cyp7b1, Cdca8, Speg, Chd5, Tmem154, Pdxkl1, Zfp28, Thsd1, Rassf9, LOC102547344, Pcdhga2, Sybu, Vipr2, Lpcat1, RGD1559575, Mocos, Hoxa7, Pold1, Fgf10, Col7a1, Afap1l1, RT1-DOb, Hoxc8, Hspa2,
Shbg, Pstpip1, LOC103691261, Zfp316, Ttc22, Dus4l, Mmp15, Tlr7, Dagla, Tmcc3, Ube2d2b, Zrsr2, Gtf2ird1, Gstcd, Rn50_X_0663.2, Stk26, Sigirr, Klhl3, Cep126, Zfp367, Map3k10, Donson, Ncr3, Slc12a5, Socs1,
Ppp1r14a, Fxyd7, Dnaaf10, Abtb3, Fzd2, A0A1W2Q6M9_RAT, Nab2, Asb16, Ina, Cmklr1, Nfkbie, Tfpi2, Clec2d2l3, Usp29, Clec11a, Cyp39a1, Trpv4, Ctnnbip1, Sytl5, Dennd2d, Ppp1r2l1, Tmem63c, Lpxn, Fndc5, Ddx59,
Coro7, Retreg1, Sox6, Tmem45b, D4AE42_RAT, Cnksr3, LOC684762-3, Piga, Mtss2, Kctd7, Serpinc1, M0R921_RAT, Prkcq, Clec2l, Slc1a1, Slc9a7, Dusp19, Scml4, Ppic, Slc4a11, Rhof, Shf, Asgr2, Rnf157, Zfp551,
D3ZC69_RAT, C1h10orf88, Adgre4, Zdhhc8, Itgb4, Capn15, Sall2, Lrp8, Ampd3, Hspb2, Ppp1r3g, Zswim9, Zfp668, Mrc2, Dennd1a, Mepce, Atp6v0a4, Bmal2, Rassf5, Bicra, Nxph3, Slc7a12, Mis18bp1, Gfra2, Rspo1,
Trhde, Tmeff2, Zfp354c, Kctd12b, Sema3d, Cd40, Thsd7b, Tmem82, Stard13, Catsper2, Tead4, Angpt4, Nexn, Cep41, Lemd2, Klhl29, Cish, Akip1, Fan1, Mmab, Rhbdl1, Pcdhga11, Spock1, Galnt12, Fanca,
Nynrin, Prkce, Tepsin, Cd22, Gpha2, Tha1, Rgs16, Zfp90, Aldoc, Pdzk1, Setmar, Grk4, D3ZV53_RAT, Slc41a1, Ect2, Ribc1, Mcm5, Grm7, Dyrk3, C2cd4d, Otub2, Sh3bgr, Lyrm7, Kcnmb2, Fez1,
Cpt1c, Ecrg4, Angptl1, Cyp2c6, Dzank1, Ifgga2l1, Fbxo15, Pdzrn4, Ltbp2, Dffb, Ccdc14, Fam169a, Nrm, Eef2kmt, Ube2l6, Kcng3, Twist1, Shq1, Aadacl4fm2, Sectm1a, Zfp174, Alox15, Vat1l, Pik3cg, Fsd1,
Ankrd63, Lrch2, Neu3, Efna4, Gnao1, Dusp11, C13h1orf74, Pkhd1l1, Rup2, Stoml1, Cyp2c12, Zfp867, Kcnk15, Gdf11, Tmem237, Surf4, Vps25, Mok, Mis18a, Ube3d, Rasgrf1, Ntrk2, Cd80, Acot4, Hgf,
Det1, Zscan18, Arrdc2, Arhgef28, Ca5a, Ctf1, Hspb7, Rhpn1, D4A7B4_RAT, Npff, Papln, Cdkn1a, Extl2, Cd27, Ppcdc-2, Zswim1, Nlrp3, Sptb, Eqtn, Alox5, Tcea2, Nuf2, Mamdc4, Xkr6, Mast3,
Csgalnact2, Gnaz, Acod1, Map2k6, RT1-T24-1, Col8a2, Paqr6, Cdk18, Stap1, Exo5, Incenp, Cnrip1, Hlf, Fgf9, Zdhhc9, Mospd1, Slc26a6, Zc3hav1l, Trpc5, Megf11, Map6, Arid3a, Pkdrej, Plg, Adgra2,
Slamf8, Kng1, C1qtnf7, Magohb, Atp8b5, Tbkbp1, Sh3bp4, Wdfy4, C10h17orf107, Isg20l2, Rabif, Zwilch, Cpvl, Fam227b, Kif5a, Ikbke, M0RD07_RAT, Klb, Uchl3, Usp50, Pmel, Ccl2, Actc1, Zfp428, Creb3l1,
Ptger3, Rn50_13_0801.2, Ngb, Dclk1, Ptpdc1, Exph5, Slc12a9, Itga11, Mapk12, Trmt44, Naglt1, Blnk, Zfp866, Trpm4, Zmynd12, Pgm2l1, C3ar1, Slc16a7, Prr5l, Rundc3a, Mcm10, Gk5, Tgfbr3l, Bcl2, Ebf3,
Hoxc5, M0RA24_RAT, Cryba1, Egln3, Tlr2, Slc39a8, Ccnjl, C17h10orf67, Camk2n1, D3ZSR8_RAT, Flnc, Gprin3, Lpar2, C4h12orf71, D3ZQ54_RAT, LOC499796, Chaf1a, Camk1d, Tor4a, Lrrc4c, Syt7, Cenpn, Sac3d1, Tenm4, Stard8,
Izumo1r, Rwdd3, Mnt, Dram1, Ccser1, Ric3, Cpxm1, Ankrd55, Galnt14, Cenpe, Shisa4, Faah, Grin2c, Pnma2, Fxyd4, Lgr6, Ccdc102a, Mfap2, Spc24, Slc35d1, F1LU03_RAT, Cd68, Ccna2, Zfp862, Zfp772,
Col20a1, D4A4D6_RAT, 1700001K19Rikl, Dmrt2, Ankrd61, Treml4, Sting1, Pdgfb, Pcdh20, Dab1, Mrnip, Nhej1, Nrn1, Sap25, Map3k1, Dbil5, Actl7a, Osr2, Usp2, Krt10, Mal, Tmem86b, Kif20b, Pla2g2a, LOC684762-2,
Adat2, Kcnj10, Plekhg2, Epsti1, Zbtb33, Myh8, Ctnnd2, Ednra, Ckmt1, Rn50_13_0839.5, Tubb4a, Pcdh17, Col16a1, Dkk2, Nedd1, Tenm3, Numbl, Nap1l3, Tnfrsf13c, Mki67, Ratnp-3b, Gna15, Adgrb3, Trim59, Lgi4,
Pcdhga4, Tmem201, Camsap3, Glipr2, Selplg, Zfp608, Ier5l, Tmod4, Arhgap30, Proser2, Nuak1, Thoc6, Smpdl3b, Lzts1, Ctxn3, Kmt5c, F1LUW0_RAT, Hsd17b13, Vcf2, Pum3l1, Ptpn14, Tnfaip8l2, Ccdc74a, Rad51, Amz1,
Plppr2, LOC499565, Rgs12, Rai14, Igf2bp2, Serpine3, Pcgf2, Susd2, M0R7Y9_RAT, D4A5L9_RAT, Tlr8, Gng8, Sh3gl3, Pcdhga10, Notum, Irx3, Chd7, Zfp503, Asic4, Armc2, Cybrd1, Ptgis, Klhdc8b, Gnb4, Xkr4,
Chst14, Mx1, B4galnt1, Itgb3, Rn50_5_0825.2, Gng3, Dtx4, Tmem144, Ncr1, Mex3d, Dnaaf8, Slc30a3, Ankrd23, Lnx2, Spn, Sema6b, Dcaf12l1, Abhd1, Mdk, Gsdma, Rgs6, Kcnab2, Chad, Ak5, Sox5,
Col23a1, Itgb7, D4ADP8_RAT, Chst13, 4930596D02Rikl2, Rbl1, Tmem25, C1h19orf47, Adcy3, Cend1, Ighm, Sfrp2, Msl3l2, Lsm11, Tprn, Tet1, Src, Entpd2, Samd10, Ca4, Slc2a13, Isl1, Tram2, Matcap2, Klhdc4,
Cand2, Serpind1, Palb2, Oxtr, Lurap1, Eva1c, Nedd4l, LOC108351703, Mpz, Fgf18, Pramef8, Ablim3, D3ZGW6_RAT, Rn50_X_0635.3, Bend7, Fbxo17, Hdx, Cd2, Pclo, Klhdc7a, F7ETL6_RAT, F1M8A7_RAT, Tceanc, Tcf7l2, Mtcl1,
F1M520_RAT, Tmem63a, Rps6ka2, Fer1l6, Slc9a3, Apc2, Snrpf, Ptger4, Smtnl2, Mxd1, Nptxr, Caly, Frs3, Atad5, Gp1ba, Wdr38, Tbc1d25, Slc15a1, Ikzf2, Meis3, Ldlrad4, Ccn1, Slc25a18, Ppil6, Slc35c1,
Fcnb, Naalad2, Tasp1, Uck2, Apobec1, Dapp1, Rasal3, Ces2b, Higd1b, Hhip, Nrip3, Zfp143, Was, Slc38a6, Pitpnm3, Cmpk2, Lrtm2, Pole2, Fkrp, Pcdhga6, Siglece, Gzmm, Set, Cdc14a, Fbxl7,
Dennd1c, Tnfrsf25
